increased CD4-positive, alpha-beta memory T cell number
Mus musculus, Mouse Genome Informatics, Mammalian Phenotype annotations of single-gene genotypes

increased number of CD4-positive, alpha-beta long-lived T cells with the phenotype CD45RO-positive and CD127-positive, or also described as being CD25-negative, CD44-high, and CD122- high

Identifier: MP:0010835
Synonyms: increased CD4-positive, alpha-beta memory T lymphocyte number; increased CD4-positive, alpha-beta memory T-cell number; increased CD4-positive, alpha-beta memory T-lymphocyte number
Parent terms: is a increased memory T cell number; is a increased CD4-positive, alpha-beta T cell number; is a abnormal CD4-positive, alpha-beta memory T cell number
Child terms with annotated genes: increased central memory CD4-positive, alpha-beta T cell number (24); increased effector memory CD4-positive, alpha-beta T cell number (41)

Genes whose perturbation gives this phenotype (14):
- Arhgef1 (Rho guanine nucleotide exchange factor 1): Arhgef1<tm1a(EUCOMM)Wtsi>/Arhgef1<tm1a(EUCOMM)Wtsi>
- Arpc1b (actin related protein 2/3 complex, subunit 1B): Arpc1b<tm1a(EUCOMM)Wtsi>/Arpc1b<tm1a(EUCOMM)Wtsi>
- Bach2 (BTB and CNC homology, basic leucine zipper transcription factor 2): Bach2<tm1a(EUCOMM)Wtsi>/Bach2<tm1a(EUCOMM)Wtsi>
- Cog6 (component of oligomeric golgi complex 6): Cog6<tm1a(EUCOMM)Wtsi>/Cog6<tm1a(EUCOMM)Wtsi>
- Cxcr2 (C-X-C motif chemokine receptor 2): Cxcr2<tm1a(EUCOMM)Wtsi>/Cxcr2<tm1a(EUCOMM)Wtsi>
- Dph6 (diphthamine biosynthesis 6): Dph6<tm1a(KOMP)Wtsi>/Dph6<tm1a(KOMP)Wtsi>
- Hbs1l (Hbs1-like (S. cerevisiae)): Hbs1l<tm1a(KOMP)Wtsi>/Hbs1l<tm1a(KOMP)Wtsi>
- Lair1 (leukocyte-associated Ig-like receptor 1): Lair1<tm1.1Jco>/Lair1<tm1.1Jco> PMID:22156345
- Ncf2 (neutrophil cytosolic factor 2): Ncf2<tm1b(EUCOMM)Wtsi>/Ncf2<+> PMID:28471497
- Ptpn22 (protein tyrosine phosphatase, non-receptor type 22 (lymphoid)): Ptpn22<tm1.1Draw>/Ptpn22<+> PMID:23619366
- Rasgrp1 (RAS guanyl releasing protein 1): Rasgrp1<tm1.1Wz>/Rasgrp1<tm1.1Wz> PMID:22719950
- Syk (spleen tyrosine kinase): Syk<tm2.1(ZAP70)Fkfr>/Syk<tm2.1(ZAP70)Fkfr> PMID:22728826
- Tnf (tumor necrosis factor): Tnf<tm2Gkl>/Tnf<+> PMID:18854186
- Unc93b1 (unc-93 homolog B1, TLR signaling regulator): Unc93b1<tm1.1Kmiy>/Unc93b1<tm1.1Kmiy> PMID:21683627

Further genes annotated to more specific terms (44):
Atm Bcl3 Casp8 Ctla4 Ctsl Dck Dclre1c Diaph1 Dicer1 Dock2 Dock8 Fas Fbxo7 Ikzf1 Il2rb Inpp5d Itgb2 Itk Jak3 Lepr Lig4 Lmbr1l Nckap1l Pi4ka Pnp
Ppp3cb Prkdc Ptpn6 Ptprc Rac2 Rel Rorc Stat1 Stk4 Tcf12 Tg Themis Tlr7 Tnfrsf9 Trp53bp1 Vav1 Xrcc5 Zap70 Zc3h12c
